# nfyc

Organism: Homo sapiens
Source: Harmonizome dataset GeneRIF Biological Term Annotations
Set type: biological term
Association: gene-biological term associations from literature-supported statements describing functions of genes
Measurement: association by literature curation

nuclear transcription factor Y, gamma. This gene encodes one subunit of a trimeric complex forming a highly conserved transcription factor that binds with high specificity to CCAAT motifs in the promoters of a variety of genes. The encoded protein, subunit C, forms a tight dimer with the B subunit, a prerequisite for subunit A association. The resulting trimer binds to DNA with high specificity and affinity. Subunits B and C each contain a histone-like motif. Multiple transcript variants encoding different isoforms have been found for this gene. [provided by RefSeq, Dec 2008] (NCBI Entrez Gene Database, 4802)

Genes (3):
- NFYC (nuclear transcription factor Y subunit gamma)
- NFYA (nuclear transcription factor Y subunit alpha)
- NR3C2 (nuclear receptor subfamily 3 group C member 2)
